Compound: Telmisartan
Species: Homo sapiens
Database: DSigDB
Evidence: PubChem bioassay activity

Targets (7):
- EHMT2 (euchromatic histone lysine methyltransferase 2): Potency 4.4668 uM
- NFE2L2 (NFE2 like bZIP transcription factor 2): Ratio Potency (uM) 23.7083 uM; Potency 26.6011 uM
- NPSR1 (neuropeptide S receptor 1): Potency 1.2589 uM
- PPARG (peroxisome proliferator activated receptor gamma): Ratio Potency (uM) 0.600704 uM
- SLC12A5 (solute carrier family 12 member 5)
- SLC6A3 (solute carrier family 6 member 3)
- USP1 (ubiquitin specific peptidase 1): Potency 50.1187 uM
